Compound: ANCROD
Species: Homo sapiens
Database: DGIdb

Targets (4):
- FGA (fibrinogen alpha chain): cleavage; ChEMBL
- PROC (protein C, inactivator of coagulation factors Va and VIIIa): TTD
- FGB (fibrinogen beta chain): cleavage; ChEMBL
- FGG (fibrinogen gamma chain): cleavage; ChEMBL
